# postsynaptic intermediate filament cytoskeleton organization

Organism: Gallus gallus
Source: Gene Ontology annotations
Aspect: biological process
Evidence codes: IEA electronic annotation

A process that is carried out at the cellular level which results in the assembly, arrangement of constituent parts, or disassembly of cytoskeletal structures comprised of intermediate filament and their associated proteins in the postsynaptic cytoskeleton.

Genes annotated directly (3):
- NEFH (neurofilament heavy polypeptide): involved in, IEA
- NEFL (neurofilament, light polypeptide): involved in, IEA
- A0A8V0ZNK1: involved in, IEA

Identifier: GO:0099185
Parent terms: is a intermediate filament cytoskeleton organization; is a postsynaptic cytoskeleton organization
